# copd gene list

Organism: Homo sapiens
Source: Enrichr library Enrichr Users Contributed Lists 2020
Set type: gene lists contributed by users
Resource: https://maayanlab.cloud/Enrichr

Genes (91):
- PLEC (plectin)
- ROCK1 (Rho associated coiled-coil containing protein kinase 1)
- VCAM1 (vascular cell adhesion molecule 1)
- TGFBR3 (transforming growth factor beta receptor 3)
- TBXA2R (thromboxane A2 receptor)
- SFTPA2 (surfactant protein A2)
- EGLN2 (egl-9 family hypoxia inducible factor 2)
- CYSLTR1 (cysteinyl leukotriene receptor 1)
- DRD2 (dopamine receptor D2)
- BSG (basigin (Ok blood group))
- MZT2A (mitotic spindle organizing protein 2A)
- STAT3 (signal transducer and activator of transcription 3)
- DEFB4B (defensin beta 4B)
- PKP3 (plakophilin 3)
- BDNF (brain derived neurotrophic factor)
- DEFB103B (defensin beta 103B)
- HSP90AB3P (heat shock protein 90 alpha family class B member 3, pseudogene)
- DBH (dopamine beta-hydroxylase)
- SFTPC (surfactant protein C)
- DVL1P1 (dishevelled segment polarity protein 1 pseudogene 1)
- GPC1 (glypican 1)
- LAMA5 (laminin subunit alpha 5)
- TSPO (translocator protein)
- MAP3K10 (mitogen-activated protein kinase kinase kinase 10)
- SPAG11A (sperm associated antigen 11A)
- RPLP1 (ribosomal protein lateral stalk subunit P1)
- TNS1 (tensin 1)
- HCK (HCK proto-oncogene, Src family tyrosine kinase)
- SPAG11B (sperm associated antigen 11B)
- SFTPA1 (surfactant protein A1)
- DEFB107A (defensin beta 107A)
- DEFB4A (defensin beta 4A)
- ARHGDIA (Rho GDP dissociation inhibitor alpha)
- NCR3 (natural cytotoxicity triggering receptor 3)
- CSF2 (colony stimulating factor 2)
- ITGB5 (integrin subunit beta 5)
- MBL2 (mannose binding lectin 2)
- SIRT2 (sirtuin 2)
- DEFB106B (defensin beta 106B)
- SMOC2 (SPARC related modular calcium binding 2)
- ABCC1 (ATP binding cassette subfamily C member 1 (ABCC1 blood group))
- AGRN (agrin)
- PDLIM7 (PDZ and LIM domain 7)
- TRPV4 (transient receptor potential cation channel subfamily V member 4)
- HSP90AB1 (heat shock protein 90 alpha family class B member 1)
- TNF (tumor necrosis factor)
- IL1A (interleukin 1 alpha)
- BDKRB2 (bradykinin receptor B2)
- PHLDA2 (pleckstrin homology like domain family A member 2)
- GSTT1 (glutathione S-transferase theta 1)
- CHRNA7 (cholinergic receptor nicotinic alpha 7 subunit)
- DEFB107B (defensin beta 107B)
- DEFB103A (defensin beta 103A)
- SLC11A1 (solute carrier family 11 member 1)
- ACE (angiotensin I converting enzyme)
- NQO1 (NAD(P)H quinone dehydrogenase 1)
- CYP2A6 (cytochrome P450 family 2 subfamily A member 6)
- PAK4 (p21 (RAC1) activated kinase 4)
- IL4R (interleukin 4 receptor)
- DEFB105A (defensin beta 105A)
- IL27 (interleukin 27)
- DEFB105B (defensin beta 105B)
- CFDP1 (chromatin remodeling protein CFDP1)
- DPP10 (dipeptidyl peptidase like 10)
- IL1B (interleukin 1 beta)
- TLR2 (toll like receptor 2)
- IL13RA2 (interleukin 13 receptor subunit alpha 2)
- LTA (lymphotoxin alpha)
- SLC6A3 (solute carrier family 6 member 3)
- WWOX (WW domain containing oxidoreductase)
- SERPINA1 (serpin family A member 1)
- ZNF598 (zinc finger protein 598, E3 ubiquitin ligase)
- DVL1 (dishevelled segment polarity protein 1)
- MZT2B (mitotic spindle organizing protein 2B)
- CCL2 (C-C motif chemokine ligand 2)
- CYP2D6 (cytochrome P450 family 2 subfamily D member 6 (gene/pseudogene))
- EGFR (epidermal growth factor receptor)
- NFE2L2 (NFE2 like bZIP transcription factor 2)
- DEFB106A (defensin beta 106A)
- MFAP2 (microfibril associated protein 2)
- CYP2E1 (cytochrome P450 family 2 subfamily E member 1)
- CHRNA4 (cholinergic receptor nicotinic alpha 4 subunit)
- XBP1 (X-box binding protein 1)
- MIR196A2 (microRNA 196a-2)
- HDAC4 (histone deacetylase 4)
- CYP2A7 (cytochrome P450 family 2 subfamily A member 7)
- CYP2D7 (cytochrome P450 family 2 subfamily D member 7 (gene/pseudogene))
- NFKBIB (NFKB inhibitor beta)
- CYP2A13 (cytochrome P450 family 2 subfamily A member 13)
- CHRFAM7A (CHRNA7 (exons 5-10) and FAM7A (exons A-E) fusion)
- GSTCD (glutathione S-transferase C-terminal domain containing)
